# Metaphyseal chondromatosis of radius

Organism: Homo sapiens
Source: Human Phenotype Ontology gene annotations

Genes with this phenotype in their diseases (1):
- IDH1 (isocitrate dehydrogenase (NADP(+)) 1): Metaphyseal chondromatosis with D-2-hydroxyglutaric aciduria (ORPHA:99646, frequent)

Identifier: HP:0030296
Parent terms: is a Metaphyseal enchondromatosis
